Microcephaly (part 5 of 5)
Homo sapiens, Human Phenotype Ontology gene annotations

Head circumference below 2 standard deviations below the mean for age and gender.

Identifier: HP:0000252
Synonyms: Abnormally small cranium; Abnormally small skull; Decreased circumference of cranium; Decreased size of cranium; Decreased size of skull; Reduced head circumference
Parent terms: is a Aplasia/Hypoplasia of the cerebrum; is a Decreased head circumference
Child terms with annotated genes: Secondary microcephaly (230); Primary microcephaly (101)

Genes with this phenotype in their diseases, continued:
- SOX2: anophthalmia/microphthalmia-esophageal atresia syndrome (OMIM:206900)
- SOX4: Coffin-Siris syndrome (ORPHA:1465, very rare); Coffin-Siris syndrome 10 (OMIM:618506, 2/4)
- SP110: hepatic veno-occlusive disease-immunodeficiency syndrome (OMIM:235550); Hepatic veno-occlusive disease-immunodeficiency syndrome (ORPHA:79124, very rare)
- SPART: Autosomal recessive spastic paraplegia type 20 (ORPHA:101000, occasional)
- SPEN: 1p36 deletion syndrome (ORPHA:1606, frequent); Radio-Tartaglia syndrome (OMIM:619312, 4/32)
- SPG11: Juvenile amyotrophic lateral sclerosis (ORPHA:300605, occasional)
- SPIDR (scaffold protein involved in DNA repair): 46,XX gonadal dysgenesis (ORPHA:243, very rare)
- SPOUT1: neurodevelopmental disorder with poor growth, seizures, and brain abnormalities (OMIM:621154, 18/21)
- SPR: Dopa-responsive dystonia due to sepiapterin reductase deficiency (ORPHA:70594, occasional); dopa-responsive dystonia due to sepiapterin reductase deficiency (OMIM:612716, 1/2)
- SPTAN1 (spectrin alpha, non-erythrocytic 1): developmental and epileptic encephalopathy, 5 (OMIM:613477, 3/3); DEVELOPMENTAL DELAY WITH OR WITHOUT EPILEPSY (OMIM:620540, 4/20)
- SPTBN1: developmental delay, impaired speech, and behavioral abnormalities (OMIM:619475, 5/21)
- SPTLC1 (serine palmitoyltransferase long chain base subunit 1): Juvenile amyotrophic lateral sclerosis (ORPHA:300605, occasional)
- SPTLC2: Juvenile amyotrophic lateral sclerosis (ORPHA:300605, occasional)
- SRCAP: developmental delay, hypotonia, musculoskeletal defects, and behavioral abnormalities (OMIM:619595, 1/29)
- SRPX2: Bilateral perisylvian polymicrogyria (ORPHA:98889, occasional)
- SRRM2: intellectual developmental disorder, autosomal dominant 72 (OMIM:620439, 1/22)
- SSR4 (signal sequence receptor subunit 4): SSR4-CDG (ORPHA:370927, obligate); SSR4-congenital disorder of glycosylation (OMIM:300934, 9/9)
- ST3GAL5: GM3 synthase deficiency (OMIM:609056, occasional)
- STAC3 (SH3 and cysteine rich domain 3): Bailey-Bloch congenital myopathy (OMIM:255995)
- STAG1: STAG1-related intellectual disability-facial dysmorphism-gastroesophageal reflux syndrome (ORPHA:502434, occasional); intellectual developmental disorder, autosomal dominant 47 (OMIM:617635, 3/17)
- STAG2: Semilobar holoprosencephaly (ORPHA:220386, frequent); Alobar holoprosencephaly (ORPHA:93925, frequent); Holoprosencephaly 13, X-linked (OMIM:301043, 8/11); 1 more
- STAT5B: growth hormone insensitivity syndrome with immune dysregulation 2, autosomal dominant (OMIM:618985, 3/9)
- STIL: Septopreoptic holoprosencephaly (ORPHA:280195, occasional); Semilobar holoprosencephaly (ORPHA:220386, frequent); Midline interhemispheric variant of holoprosencephaly (ORPHA:93926, frequent); 3 more
- STT3A: STT3A-congenital disorder of glycosylation (OMIM:615596, 2/2); congenital disorder of glycosylation, type Iw, autosomal dominant (OMIM:619714, 1/16); STT3A-CDG (ORPHA:370921, obligate)
- STT3B: STT3B-CDG (ORPHA:370924, obligate); STT3B-congenital disorder of glycosylation (OMIM:615597, 1/1)
- STX1A: Williams syndrome (ORPHA:904, frequent)
- STXBP1: 9q33.3q34.11 microdeletion syndrome (ORPHA:495818, frequent)
- SUCLA2: Mitochondrial DNA depletion syndrome, encephalomyopathic form with methylmalonic aciduria (ORPHA:1933, very frequent)
- SUCLG1 (succinate-CoA ligase GDP/ADP-forming subunit alpha): Fatal infantile lactic acidosis with methylmalonic aciduria (ORPHA:17, occasional)
- SUFU: Microform holoprosencephaly (ORPHA:280200, frequent)
- SUMF1: Multiple sulfatase deficiency (ORPHA:585, occasional)
- SUOX: isolated sulfite oxidase deficiency (OMIM:272300, 2/2)
- SUPT16H: 14q11.2 microduplication syndrome (ORPHA:261229, frequent)
- SV2A (synaptic vesicle glycoprotein 2A): developmental and epileptic encephalopathy 113 (OMIM:620772, 2/2)
- SVBP: neurodevelopmental disorder with ataxia, hypotonia, and microcephaly (OMIM:618569)
- SYNE1: Autosomal recessive myogenic arthrogryposis multiplex congenita (ORPHA:319332); Juvenile amyotrophic lateral sclerosis (ORPHA:300605, occasional)
- SYNGAP1: intellectual developmental disorder, autosomal dominant 5 (OMIM:612621, 1/3); Non-specific early-onset epileptic encephalopathy (ORPHA:442835, occasional); Epilepsy with myoclonic-atonic seizures (ORPHA:1942, very rare); 1 more
- SYNJ1: Non-specific early-onset epileptic encephalopathy (ORPHA:442835, occasional)
- SZT2: Non-specific early-onset epileptic encephalopathy (ORPHA:442835, occasional)
- TAF1: intellectual developmental disorder, X-linked, syndromic 33 (OMIM:300966, 7/11); X-linked intellectual disability-global development delay-facial dysmorphism-sacral caudal remnant syndrome (ORPHA:480907, occasional)
- TAF13: intellectual developmental disorder, autosomal recessive 60 (OMIM:617432, 4/4); Autosomal recessive primary microcephaly (ORPHA:2512, very frequent)
- TAF2: microcephaly-thin corpus callosum-intellectual disability syndrome (OMIM:615599, 2/2)
- TAF4: intellectual developmental disorder, autosomal dominant 73 (OMIM:620450, 1/1)
- TAF6: Alazami-Yuan syndrome (OMIM:617126, 1/4)
- TANC2: intellectual developmental disorder with autistic features and language delay, with or without seizures (OMIM:618906, 3/18)
- TANGO2: recurrent metabolic encephalomyopathic crises-rhabdomyolysis-cardiac arrhythmia-intellectual disability syndrome (OMIM:616878, 3/4); Recurrent metabolic encephalomyopathic crises-rhabdomyolysis-cardiac arrhythmia-intellectual disability syndrome (ORPHA:480864, very rare)
- TAPT1: complex lethal osteochondrodysplasia (OMIM:616897)
- TARDBP: Juvenile amyotrophic lateral sclerosis (ORPHA:300605, occasional)
- TARS1: Trichothiodystrophy (ORPHA:33364, occasional)
- TASP1: Suleiman-El-Hattab syndrome (OMIM:618950, 4/4)
- TAT: Tyrosinemia type 2 (ORPHA:28378, occasional)
- TBC1D20: Micro syndrome (ORPHA:2510, very frequent)
- TBC1D23 (TBC1 domain family member 23): pontocerebellar hypoplasia, type 11 (OMIM:617695)
- TBC1D24 (TBC1 domain family member 24): DOORS syndrome (ORPHA:79500, occasional); Epilepsy of infancy with migrating focal seizures (ORPHA:293181, frequent); Progressive myoclonic epilepsy with dystonia (ORPHA:352596, frequent); 2 more
- TBC1D32: Alsahan-Harris syndrome (OMIM:621307, 1/7); orofaciodigital syndrome IX (OMIM:258865)
- TBCD: early-onset progressive diffuse brain atrophy-microcephaly-muscle weakness-optic atrophy syndrome (OMIM:617193, 4/7)
- TBCE: hypoparathyroidism-retardation-dysmorphism syndrome (OMIM:241410); Sanjad-Sakati syndrome (ORPHA:2323, very frequent); Autosomal recessive Kenny-Caffey syndrome (ORPHA:93324, frequent)
- TBCK: hypotonia, infantile, with psychomotor retardation and characteristic facies 3 (OMIM:616900, 1/26); TBCK-related encephalopathy-severe hypotonia-craniofacial dysmorphism syndrome (ORPHA:488632, very rare)
- TBL1XR1: Pierpont syndrome (OMIM:602342)
- TBL2: Williams syndrome (ORPHA:904, frequent)
- TBX1: 22q11.2 deletion syndrome (ORPHA:567, occasional); 22q11.2 duplication syndrome (ORPHA:1727, occasional); velocardiofacial syndrome (OMIM:192430); 1 more
- TBX4: 17q23.1q23.2 microdeletion syndrome (ORPHA:261279, frequent)
- TBX6: Autosomal recessive spondylocostal dysostosis (ORPHA:2311, occasional); Autosomal dominant spondylocostal dysostosis (ORPHA:1797, occasional)
- TCF4: Pitt-Hopkins syndrome (ORPHA:2896, very frequent); Pitt-Hopkins syndrome (OMIM:610954, 4/6)
- TCP1 (t-complex 1): intellectual developmental disorder with polymicrogyria and seizures (OMIM:621021, 2/3)
- TCTN1: Meckel syndrome (ORPHA:564, very frequent)
- TCTN2: Meckel syndrome 8 (OMIM:613885, 1/5); Meckel syndrome (ORPHA:564, very frequent)
- TCTN3: Orofaciodigital syndrome type 4 (ORPHA:2753, very frequent); Meckel syndrome (ORPHA:564, very frequent)
- TDP2 (tyrosyl-DNA phosphodiesterase 2): spinocerebellar ataxia, autosomal recessive 23 (OMIM:616949)
- TECPR2: Hereditary sensory and autonomic neuropathy due to TECPR2 mutation (ORPHA:320385, frequent); hereditary spastic paraplegia 49 (OMIM:615031, 5/5)
- TEFM: combined oxidative phosphorylation deficiency 58 (OMIM:620451, 1/1)
- TELO2: TELO2-related intellectual disability-neurodevelopmental disorder (OMIM:616954, 6/6)
- TERC: Hoyeraal-Hreidarsson syndrome (ORPHA:3322, very frequent)
- TERT: Hoyeraal-Hreidarsson syndrome (ORPHA:3322, very frequent); dyskeratosis congenita, autosomal dominant 2 (OMIM:613989)
- TET3: Beck-Fahrner syndrome (OMIM:618798, 1/11)
- TFAP2A: branchiooculofacial syndrome (OMIM:113620)
- TGIF1: Septopreoptic holoprosencephaly (ORPHA:280195, occasional); holoprosencephaly 4 (OMIM:142946, 2/2); Semilobar holoprosencephaly (ORPHA:220386, frequent); 4 more
- THOC2: intellectual developmental disorder, X-linked, syndromic, Kumar type (OMIM:300957, 13/38); X-linked intellectual disability-short stature-overweight syndrome (ORPHA:457240, occasional)
- THOC6: THOC6-related developmental delay-microcephaly-facial dysmorphism syndrome (OMIM:613680, 4/4)
- THUMPD1: neurodevelopmental disorder with speech delay and variable ocular anomalies (OMIM:619989, 4/10)
- TIMMDC1: Isolated complex I deficiency (ORPHA:2609, occasional)
- TINF2: Hoyeraal-Hreidarsson syndrome (ORPHA:3322, very frequent); Revesz syndrome (OMIM:268130, 1/1); Revesz syndrome (ORPHA:3088, frequent); 1 more
- TLK2: intellectual developmental disorder, autosomal dominant 57 (OMIM:618050)
- TM2D3: neurocardiorenal malformation syndrome (OMIM:621379, 2/2)
- TMCO1: craniofacial dysmorphism, skeletal anomalies, and impaired intellectual development 1 (OMIM:213980, occasional)
- TMEM107: Meckel syndrome (ORPHA:564, very frequent)
- TMEM126B: Isolated complex I deficiency (ORPHA:2609, occasional)
- TMEM163: leukodystrophy, hypomyelinating, 25 (OMIM:620243, 1/4)
- TMEM216: Meckel syndrome (ORPHA:564, very frequent)
- TMEM222: neurodevelopmental disorder with motor and speech delay and behavioral abnormalities (OMIM:619470, 8/17)
- TMEM231: Meckel syndrome (ORPHA:564, very frequent)
- TMEM237: Meckel syndrome (ORPHA:564, very frequent)
- TMEM260: structural heart defects and renal anomalies syndrome (OMIM:617478, 1/4)
- TMEM270: Williams syndrome (ORPHA:904, frequent)
- TMEM63B: developmental and epileptic encephalopathy 118 (OMIM:621250, 1/1)
- TMEM67: Meckel syndrome (ORPHA:564, very frequent)
- TMEM70: TMEM70-related mitochondrial encephalo-cardio-myopathy (ORPHA:1194, very frequent)
- TMTC3: lissencephaly 8 (OMIM:617255, 2/7)
- TMX2: neurodevelopmental disorder with microcephaly, cortical malformations, and spasticity (OMIM:618730, 19/21)
- TNPO2: intellectual developmental disorder with hypotonia, impaired speech, and dysmorphic facies (OMIM:619556, 5/15)
- TNRC6B (trinucleotide repeat containing adaptor 6B): global developmental delay with speech and behavioral abnormalities (OMIM:619243, 3/17)
- TOE1: Pontocerebellar hypoplasia type 7 (ORPHA:284339, frequent)
- TOP2B (DNA topoisomerase II beta): B-cell immunodeficiency, distal limb anomalies, and urogenital malformations (OMIM:609296, 1/1)
- TOP3A: microcephaly, growth restriction, and increased sister chromatid exchange 2 (OMIM:618097, 10/10)
- TOR1A: arthrogryposis multiplex congenita 5 (OMIM:618947, 1/1)
- TP53: bone marrow failure syndrome 5 (OMIM:618165, 2/2)
- TP53RK: Galloway-Mowat syndrome (ORPHA:2065, very frequent)
- TPK1: childhood encephalopathy due to thiamine pyrophosphokinase deficiency (OMIM:614458, 1/5)
- TPRKB: Galloway-Mowat syndrome (ORPHA:2065, very frequent)
- TRA2B: Ramond-Elliott neurodevelopmental syndrome (OMIM:621421, 5/12)
- TRAF7: cardiac, facial, and digital anomalies with developmental delay (OMIM:618164, 5/42)
- TRAIP: Seckel syndrome (ORPHA:808, very frequent); Seckel syndrome 9 (OMIM:616777, 3/3)
- TRAK1 (trafficking kinesin protein 1): Non-specific early-onset epileptic encephalopathy (ORPHA:442835, occasional); developmental and epileptic encephalopathy, 68 (OMIM:618201, very rare)
- TRAPPC10: neurodevelopmental disorder with microcephaly, short stature, and speech delay (OMIM:620027, 7/8); Autosomal recessive primary microcephaly (ORPHA:2512, very frequent)
- TRAPPC11: autosomal recessive limb-girdle muscular dystrophy type R18 (OMIM:615356, 4/8); Triple A syndrome (ORPHA:869, occasional); TRAPPC11-related limb-girdle muscular dystrophy R18 (ORPHA:369840, occasional)
- TRAPPC12: early-onset progressive encephalopathy-hearing loss-pons hypoplasia-brain atrophy syndrome (OMIM:617669, 3/3)
- TRAPPC14: Autosomal recessive primary microcephaly (ORPHA:2512, very frequent)
- TRAPPC4: neurodevelopmental disorder with epilepsy, spasticity, and brain atrophy (OMIM:618741, 7/7)
- TRAPPC9: Intellectual disability-obesity-brain malformations-facial dysmorphism syndrome (ORPHA:352530, very frequent)
- TREX1: Aicardi-Goutieres syndrome 1 (OMIM:225750, 2/2); Aicardi-Goutières syndrome (ORPHA:51, frequent)
- TRIM8 (tripartite motif containing 8): Early infantile developmental and epileptic encephalopathy (ORPHA:1934, very rare); focal segmental glomerulosclerosis and neurodevelopmental syndrome (OMIM:619428, 1/1)
- TRIO: intellectual developmental disorder, autosomal dominant 44, with microcephaly (OMIM:617061, 13/19)
- TRIP12: Clark-Baraitser syndrome (OMIM:617752, 2/17)
- TRIP13: Mosaic variegated aneuploidy syndrome (ORPHA:1052, frequent); mosaic variegated aneuploidy syndrome 3 (OMIM:617598, 3/6)
- TRIT1: combined oxidative phosphorylation deficiency 35 (OMIM:617873, 1/1)
- TRMT1: intellectual developmental disorder, autosomal recessive 68 (OMIM:618302, 3/4)
- TRMT10A: Primary microcephaly-mild intellectual disability-young-onset diabetes syndrome (ORPHA:391408, very frequent); microcephaly, short stature, and impaired glucose metabolism 1 (OMIM:616033, 3/3)
- TRMT2B: Juvenile amyotrophic lateral sclerosis (ORPHA:300605, occasional)
- TRPS1: Trichorhinophalangeal syndrome type 2 (ORPHA:502, occasional)
- TRRAP: developmental delay with or without dysmorphic facies and autism (OMIM:618454, 7/24)
- TSEN2: pontocerebellar hypoplasia type 2B (OMIM:612389, 2/2)
- TSEN34: pontocerebellar hypoplasia type 2C (OMIM:612390)
- TSEN54: pontocerebellar hypoplasia type 4 (OMIM:225753); pontocerebellar hypoplasia type 5 (OMIM:610204); pontocerebellar hypoplasia type 2A (OMIM:277470)
- TSHZ3: 19q13.11 microdeletion syndrome (ORPHA:217346, very frequent)
- TSPAN12: Familial exudative vitreoretinopathy (ORPHA:891, occasional)
- TSPEAR: tooth agenesis, selective, 10 (OMIM:620173, 1/4)
- TSR2: Diamond-Blackfan anemia (ORPHA:124, very rare)
- TTC5: neurodevelopmental disorder with cerebral atrophy and variable facial dysmorphism (OMIM:619244, 6/11)
- TTI1: neurodevelopmental disorder with microcephaly and movement abnormalities (OMIM:620445, 9/11)
- TTI2: intellectual developmental disorder, autosomal recessive 39 (OMIM:615541, 3/3); Severe intellectual disability-short stature-behavioral abnormalities-facial dysmorphism syndrome (ORPHA:391307, very frequent)
- TUBA1A: Tubulinopathy-associated dysgyria (ORPHA:467166, very frequent); lissencephaly due to TUBA1A mutation (OMIM:611603, 4/5); Lissencephaly due to TUBA1A mutation (ORPHA:171680, frequent)
- TUBB: skin creases, congenital symmetric circumferential, 1 (OMIM:156610, 3/3); Multiple benign circumferential skin creases on limbs (ORPHA:2505, occasional)
- TUBB2B: Tubulinopathy-associated dysgyria (ORPHA:467166, very frequent); Polymicrogyria due to TUBB2B mutation (ORPHA:300573, frequent); complex cortical dysplasia with other brain malformations 7 (OMIM:610031, 4/4)
- TUBB3: Tubulinopathy-associated dysgyria (ORPHA:467166, very frequent); complex cortical dysplasia with other brain malformations 1 (OMIM:614039, 1/9)
- TUBB4A: leukodystrophy, hypomyelinating, 6 (OMIM:612438)
- TUBG1: 15q11.2 microdeletion syndrome (ORPHA:261183, occasional); complex cortical dysplasia with other brain malformations 4 (OMIM:615412, 2/3)
- TUBGCP4: microcephaly and chorioretinopathy 3 (OMIM:616335); Autosomal recessive chorioretinopathy-microcephaly syndrome (ORPHA:2518, very frequent)
- TUBGCP6: Autosomal recessive chorioretinopathy-microcephaly syndrome (ORPHA:2518, very frequent); microcephaly and chorioretinopathy 1 (OMIM:251270)
- TUFM: combined oxidative phosphorylation defect type 4 (OMIM:610678)
- TXN2: combined oxidative phosphorylation deficiency 29 (OMIM:616811)
- TXNDC15 (thioredoxin domain containing 15): Meckel syndrome (ORPHA:564, very frequent)
- TYMS: digenic dyskeratosis congenita (OMIM:620040, 1/10)
- UBA5: Non-specific early-onset epileptic encephalopathy (ORPHA:442835, occasional)
- UBE2T (ubiquitin conjugating enzyme E2 T): Fanconi anemia (ORPHA:84, frequent)
- UBE3B: Oculocerebrofacial syndrome, Kaufman type (ORPHA:2707, very frequent); oculocerebrofacial syndrome, Kaufman type (OMIM:244450)
- UBE4B: 1p36 deletion syndrome (ORPHA:1606, frequent)
- UBQLN2: Juvenile amyotrophic lateral sclerosis (ORPHA:300605, occasional)
- UBR1 (ubiquitin protein ligase E3 component n-recognin 1): Johanson-Blizzard syndrome (ORPHA:2315, occasional); Johanson-Blizzard syndrome (OMIM:243800)
- UBR5: neurodevelopmental disorder with speech delay and behavioral abnormalities (OMIM:621372, 4/22)
- UBTF: Childhood-onset motor and cognitive regression syndrome with extrapyramidal movement disorder (ORPHA:500180, frequent)
- UFD1: 22q11.2 deletion syndrome (ORPHA:567, occasional)
- UFM1: leukodystrophy, hypomyelinating, 14 (OMIM:617899)
- UFSP2: Non-specific early-onset epileptic encephalopathy (ORPHA:442835, occasional); developmental and epileptic encephalopathy 106 (OMIM:620028, 2/8)
- UGDH: developmental and epileptic encephalopathy, 84 (OMIM:618792, 3/30)
- UGP2: developmental and epileptic encephalopathy, 83 (OMIM:618744, 12/18)
- UNC80: hypotonia, infantile, with psychomotor retardation and characteristic facies 2 (OMIM:616801, 3/6)
- UPB1: Beta-ureidopropionase deficiency (ORPHA:65287, occasional); beta-ureidopropionase deficiency (OMIM:613161)
- UQCRC2: mitochondrial complex III deficiency nuclear type 5 (OMIM:615160, 1/3)
- USP18: pseudo-TORCH syndrome 2 (OMIM:617397, 1/5)
- USP7 (ubiquitin specific peptidase 7): Hao-Fountain syndrome due to 16p13.2 microdeletion (ORPHA:500055, occasional)
- VARS1: neurodevelopmental disorder with microcephaly, seizures, and cortical atrophy (OMIM:617802, 7/7)
- VARS2: combined oxidative phosphorylation defect type 20 (OMIM:615917)
- VIPAS39: arthrogryposis, renal dysfunction, and cholestasis 2 (OMIM:613404); Arthrogryposis-renal dysfunction-cholestasis syndrome (ORPHA:2697, occasional)
- VPS11 (VPS11 core subunit of CORVET and HOPS complexes): VPS11-related autosomal recessive hypomyelinating leukodystrophy (ORPHA:466934, very frequent); leukodystrophy, hypomyelinating, 12 (OMIM:616683)
- VPS13B: Cohen syndrome (ORPHA:193, very frequent); Cohen syndrome (OMIM:216550, 2/2)
- VPS13D: autosomal recessive cerebellar ataxia-saccadic intrusion syndrome (OMIM:607317, very rare)
- VPS33A (VPS33A core subunit of CORVET and HOPS complexes): mucopolysaccharidosis-plus syndrome (OMIM:617303, 1/2)
- VPS33B (VPS33B late endosome and lysosome associated): arthrogryposis, renal dysfunction, and cholestasis 1 (OMIM:208085); Arthrogryposis-renal dysfunction-cholestasis syndrome (ORPHA:2697, occasional)
- VPS37A (VPS37A subunit of ESCRT-I): Autosomal recessive spastic paraplegia type 53 (ORPHA:319199, very rare)
- VPS37D: Williams syndrome (ORPHA:904, frequent)
- VPS4A: cerebellar hypoplasia-intellectual disability-congenital microcephaly-dystonia-anemia-growth retardation syndrome (OMIM:619273, 6/6)
- VPS51: pontocerebellar hypoplasia, type 13 (OMIM:618606, 11/11)
- VPS53: pontocerebellar hypoplasia type 2E (OMIM:615851)
- VRK1: neuronopathy, distal hereditary motor, autosomal recessive 10 (OMIM:620542, 3/8); pontocerebellar hypoplasia type 1A (OMIM:607596, 2/2)
- WARS1 (tryptophanyl-tRNA synthetase 1): Autosomal recessive primary microcephaly (ORPHA:2512, very frequent)
- WASHC4: intellectual developmental disorder, autosomal recessive 43 (OMIM:615817, 1/2)
- WBP11: vertebral, cardiac, tracheoesophageal, renal, and limb defects (OMIM:619227, 1/9)
- WBP4: NEURODEVELOPMENTAL DISORDER WITH HYPOTONIA, FEEDING DIFFICULTIES, FACIAL DYSMORPHISM, AND BRAIN ABNORMALITIES (OMIM:620852, 1/7)
- WDFY3: microcephaly 18, primary, autosomal dominant (OMIM:617520, 10/10)
- WDR11: intellectual developmental disorder, autosomal recessive 78 (OMIM:620237, 6/6)
- WDR26: Intellectual disability-seizures-abnormal gait-facial dysmorphism syndrome (ORPHA:513456, occasional)
- WDR4: microcephaly, growth deficiency, seizures, and brain malformations (OMIM:618346, 2/2); Galloway-Mowat syndrome 6 (OMIM:618347, 7/7); Galloway-Mowat syndrome (ORPHA:2065, very frequent)
- WDR45B: neurodevelopmental disorder with spastic quadriplegia and brain abnormalities with or without seizures (OMIM:617977, 4/12)
- WDR62: microcephaly 2, primary, autosomal recessive, with or without cortical malformations (OMIM:604317, 38/38); Autosomal recessive primary microcephaly (ORPHA:2512, very frequent)
- WDR73: CAMOS syndrome (ORPHA:83472, very frequent); Galloway-Mowat syndrome (ORPHA:2065, very frequent); Galloway-Mowat syndrome 1 (OMIM:251300, 13/15)
- WDR83OS: neurodevelopmental disorder with variable familial hypercholanemia (OMIM:621016, 3/10)
- WHCR: Wolf-Hirschhorn syndrome (OMIM:194190, frequent)
- WLS: Zaki syndrome (OMIM:619648, 9/9)
- WSB2: Luo-Agrawal neurodevelopmental syndrome (OMIM:621552, 1/3)
- WT1: WAGR syndrome (ORPHA:893, frequent)
- WWOX: autosomal recessive spinocerebellar ataxia 12 (OMIM:614322); developmental and epileptic encephalopathy, 28 (OMIM:616211, occasional)
- XPA: Xeroderma pigmentosum (ORPHA:910, occasional); xeroderma pigmentosum group A (OMIM:278700)
- XPC (XPC complex subunit, DNA damage recognition and repair factor): Xeroderma pigmentosum (ORPHA:910, occasional)
- XPO1 (exportin 1): 2p15p16.1 microdeletion syndrome (ORPHA:261349, very frequent)
- XRCC2: Fanconi anemia (ORPHA:84, frequent); Fanconi anemia complementation group U (OMIM:617247, 1/1)
- XRCC4: short stature, microcephaly, and endocrine dysfunction (OMIM:616541, 5/5)
- XYLT1 (xylosyltransferase 1): XYLT1-CDG (ORPHA:370930, frequent); Desbuquois dysplasia 2 (OMIM:615777)
- YARS1: neurologic, endocrine, and pancreatic disease, multisystem, infantile-onset 2 (OMIM:619418, 7/7)
- YARS2: Mitochondrial myopathy and sideroblastic anemia (ORPHA:2598, frequent)
- YIF1B: Kaya-Barakat-Masson syndrome (OMIM:619125, 5/6)
- YIPF5: microcephaly, epilepsy, and diabetes syndrome 2 (OMIM:619278, 6/6)
- YME1L1: optic atrophy 11 (OMIM:617302, 2/4)
- YRDC: Galloway-Mowat syndrome 10 (OMIM:619609, 3/3); Galloway-Mowat syndrome (ORPHA:2065, very frequent)
- YWHAG: Non-specific early-onset epileptic encephalopathy (ORPHA:442835, occasional)
- YWHAZ: Popov-Chang syndrome (OMIM:618428, 1/2)
- ZBTB11: intellectual developmental disorder, autosomal recessive 69 (OMIM:618383, 5/9)
- ZBTB18: Distal deletion 1q syndrome (ORPHA:36367, very frequent); intellectual developmental disorder, autosomal dominant 22 (OMIM:612337, 1/1)
- ZC4H2: Wieacker-Wolff syndrome (OMIM:314580); Wieacker-Wolff syndrome, female-restricted (OMIM:301041)
- ZEB2: Mowat-Wilson syndrome (OMIM:235730, 379/480)
- ZIC1: structural brain anomalies with impaired intellectual development and craniosynostosis (OMIM:618736, 3/9); craniosynostosis 6 (OMIM:616602, 3/9)
- ZIC2: Septopreoptic holoprosencephaly (ORPHA:280195, occasional); Semilobar holoprosencephaly (ORPHA:220386, frequent); Microform holoprosencephaly (ORPHA:280200, frequent); 4 more
- ZMYM2: neurodevelopmental-craniofacial syndrome with variable renal and cardiac abnormalities (OMIM:619522, 4/19)
- ZMYM3: intellectual developmental disorder, X-linked 112 (OMIM:301111, 5/5)
- ZNF148: global developmental delay, absent or hypoplastic corpus callosum, and dysmorphic facies (OMIM:617260, 2/4)
- ZNF292: intellectual developmental disorder, autosomal dominant 64 (OMIM:619188, 4/28)
- ZNF335: Microcephalic primordial dwarfism due to ZNF335 deficiency (ORPHA:329228, very frequent)
- ZNF408: Familial exudative vitreoretinopathy (ORPHA:891, occasional)
- ZNF526: Dentici-Novelli neurodevelopmental syndrome (OMIM:619877, 5/5)
- ZNF592: CAMOS syndrome (ORPHA:83472, very frequent)
- ZNF668: neurodevelopmental disorder with poor growth, large ears, and dysmorphic facies (OMIM:620194, 3/3)
- ZNF699: DEGCAGS syndrome (OMIM:619488, 6/13)
- ZNHIT3: PEHO syndrome (ORPHA:2836, frequent)
- ZPR1: growth restriction, hypoplastic kidneys, alopecia, and distinctive facies (OMIM:619321, 4/4)
- ZSWIM7: 46,XX gonadal dysgenesis (ORPHA:243, very rare)

Genes in whose patients this phenotype was looked for and not seen (21):
- ANK3 (ankyrin 3): intellectual developmental disorder, autosomal recessive 37 (OMIM:615493, 0/2)
- ARID2 : Coffin-Siris syndrome 6 (OMIM:617808, 0/2)
- BAIAP2 (BAR/IMD domain containing adaptor protein 2): developmental and epileptic encephalopathy 120 (OMIM:621468, 0/6)
- BORCS8 : neurodegeneration, infantile-onset, with optic atrophy and brain abnormalities (OMIM:620987, 0/2)
- DYM : Smith-McCort dysplasia 1 (OMIM:607326, 0/1)
- ELFN1 : Dursun-Ozgul neurodevelopmental syndrome (OMIM:621344, 0/3)
- FOXL2 (forkhead box L2): blepharophimosis, ptosis, and epicanthus inversus syndrome (OMIM:110100, 0/4)
- GNB5 (G protein subunit beta 5): language delay and attention deficit-hyperactivity disorder/cognitive impairment with or without cardiac arrhythmia (OMIM:617182, 0/3)
- LGI1 : developmental and epileptic encephalopathy 121 (OMIM:621475, 0/1)
- MARK2 (microtubule affinity regulating kinase 2): autosomal dominant intellectual developmental disorder 76 (OMIM:621285, 0/23)
- MDGA2 : developmental and epileptic encephalopathy 122 (OMIM:621608, 0/1)
- PI4K2A (phosphatidylinositol 4-kinase type 2 alpha): neurodevelopmental disorder with hyperkinetic movements, seizures, and structural brain abnormalities (OMIM:620732, 0/4)
- PNPLA2 (patatin like domain 2, triacylglycerol lipase): neutral lipid storage myopathy (OMIM:610717, 0/3)
- POLH (DNA polymerase eta): xeroderma pigmentosum variant type (OMIM:278750, 0/1)
- RNU12 (RNA, U12 small nuclear): autosomal recessive spinocerebellar ataxia 33 (OMIM:620208, 0/6)
- RNU6ATAC : Mendez-Johnson immunoneurologic syndrome (OMIM:621585, 0/6)
- SETD2 : autosomal dominant intellectual developmental disorder 70 (OMIM:620157, 0/3)
- SLC6A17 (solute carrier family 6 member 17): intellectual developmental disorder, autosomal recessive 48 (OMIM:616269, 0/5)
- SPTAN1 : spastic paraplegia 91, autosomal dominant, with or without cerebellar ataxia (OMIM:620538, 0/28)
- TBCB (tubulin folding cofactor B): neurodevelopmental disorder with behavioral abnormalities and childhood-onset spastic paraplegia (OMIM:621382, 0/9)
- TUSC3 (tumor suppressor candidate 3): intellectual developmental disorder, autosomal recessive 7 (OMIM:611093, 0/7)

Further genes annotated to more specific terms (114):
SRSF1, PCLO, EIF5A, INPP4A, NCAPD2, SLC18A2, CDK4, TRAPPC6B, DEGS1, FASTKD5, TOMM7, RNU5B-1, EMC1, RNU6ATAC, RUSC2, KICS2, ALG12, PTRH2, CHMP1A, DHFR, MICOS13, ATP9A, ZRSR2, WDR37, IER3IP1,
UBE3A, GON4L, COG2, RNF2, ELFN1, FRA10AC1, SPOP, LGI3, TRAPPC2L, EXOSC8, EXOSC3, HNRNPR, DPM2, RAP1B, PAFAH1B1, SLC25A46, COG7, DCX, DNM1L, GCSH, OCA2, EOMES, HIKESHI, NUP188, ARNT2,
ADAM22, ATP6V1E1, MPC1, PRORP, MFF, BORCS8, AMPD2, ZSWIM6, GRIN2A, CTNNA2, MDH1, ARHGEF2, UGGT1, GLS, JAM3, BNIP1, PMPCB, GINS3, SLC25A12, TUBGCP2, IQSEC2, CERT1, DPM1, FTO, ATP10A,
VAC14, HNRNPH2, STAMBP, MED16, COASY, PPT1, CRLS1, SEPSECS, HSPD1, LMNB2, HTRA2, CC2D1A, SDHD, SUPT7L, UNC13A, GRIA2, PCDH12, PPP1R12A, MED17, UFC1, C2orf69, VPS50, NSF, TSEN15, PLPBP,
EXOC2, NTNG1, GTPBP1, GOT2, EIF2B1, CRNKL1, TMEM165, CCDC88A, DOLK, ACBD5, SNAPIN, RBSN, COQ9, CHASERR
